positive regulation of calcium ion transport into cytosol
Homo sapiens, miEAA, miRPathDB GO Biological process mature

microRNAs (1):
- hsa-miR-196b-5p
